DNA recombination
Candida dubliniensis CD36, Gene Ontology annotations

Any process in which a new genotype is formed by reassortment of genes resulting in gene combinations different from those that were present in the parents. In eukaryotes genetic recombination can occur by chromosome assortment, intrachromosomal recombination, or nonreciprocal interchromosomal recombination. Interchromosomal recombination occurs by crossing over. In bacteria it may occur by genetic transformation, conjugation, transduction, or F-duction.

Identifier: GO:0006310
Parent terms: is a DNA metabolic process
Child terms with annotated genes: recombinational repair (15); DNA strand displacement (1); mitotic recombination (8); homologous recombination (20); DNA strand invasion (3); resolution of DNA recombination intermediates (1)
Aspect: biological process
Evidence codes: IEA electronic annotation

Genes annotated directly: acts upstream of or within, IEA (9):
CD36_09110, CD36_22910, LIG4, RAD52, RAD54, RAD59, RFA1, RFA2, SGS1

Further genes annotated to more specific terms (27):
MPH1, CD36_07090, MSH2, DLH1, MSH3, SKP1, POL1, CD36_32900, RAD51, YBL053, CD36_84980, CD36_21800, CD36_60470, MRE11, CD36_83980, CDC28, RAD57, CD36_40520, RAD10, MMS21, TEL1, CD36_54400, MCM6, TOP2, SPO11,
SMC5, RAD1
